Organism: Homo sapiens
Source: miEAA, miRPathDB Reactome mature

microRNAs (1):
- hsa-miR-744-5p

microRNA set: Inhibition of TSC complex formation by PKB
